lysosomal protein catabolic process
Xenopus tropicalis, Gene Ontology annotations

Any cellular protein catabolic process that takes place in a lysosome.

Identifier: GO:1905146
Synonyms: cellular protein breakdown in lysosome; cellular protein catabolic process in lysosome; cellular protein catabolism in lysosome; cellular protein degradation in lysosome; lysosomal protein catabolism; lysosomal protein degradation
Parent terms: is a protein catabolic process in the vacuole
Aspect: biological process
Evidence codes: TAS traceable author statement

Genes annotated directly (1):
- rspo2 (R-spondin 2): acts upstream of or within, TAS (part of negative regulation of BMP signaling pathway) PMID:35032551 | involved in, TAS (part of negative regulation of BMP signaling pathway) PMID:35032551
